Organism: Schizosaccharomyces pombe
Source: PomBase single-locus phenotype annotations

Genes whose perturbation gives this phenotype (1):
- rrp6 (exosome 3'-5' exoribonuclease subunit Rrp6): rrp6delta (deletion, Chromatin immunoprecipitation experiment) PMID:24095277

Phenotype: increased histone H3-K9 methylation at protein coding gene during vegetative growth
A cellular process phenotype observed in the vegetative growth phase of the life cycle in which methylation of lysine at position 9 of histone H3 in regions containing protein-coding genes occurs to a greater extent than normal.
Identifier: FYPO:0003102
Synonyms: increased histone H3 K9 methylation at protein coding gene during vegetative growth; increased histone H3-K9 methylation at protein-coding gene during vegetative growth; increased histone H3K9me at protein coding gene during vegetative growth; increased histone lysine H3 K9 methylation at protein coding gene during vegetative growth
Parent terms: is a increased histone H3-K9 methylation during vegetative growth
